Organism: Homo sapiens
Source: Harmonizome dataset Klijn et al., Nat. Biotechnol., 2015 Cell Line Gene Expression Profiles
Set type: cell line
Association: gene-cell line associations by differential expression of gene across cell lines
Measurement: gene expression by RNA-seq

High expression (566):
DYNC2H1, PLSCR3, TMEM256-PLSCR3, SOX15, NETO2, LOC646999, DCUN1D5, BIRC2, RPS6KA4, BTBD7, PROSER2, CORO6, TARS1, SH2D5, TRMT61A, ACTN1, TMEM123, YAP1, DNAJB2, GFOD1, HSP90AA4P, AMOTL1, DUSP11, SMARCB1, CEP170B,
MEI1, WDR20, IFFO2, DLK2, L3HYPDH, WDR97, TCP11L1, CHM, TTLL5, LOC100506639, WDHD1, RASIP1, ALOXE3, TEDC1, TTPAL, BRMS1, VPS9D1-AS1, CCNK, ETHE1, HAUS5, TMEM266, HSPA1L, DEK, XRCC3, KIF13A,
TMEM40, FRMD6, TAP2, LY6K, TRIP13, TRIM56, POLE4, VTI1B, MIR4653, PACSIN3, IRGQ, FBXO3, HSPA12B, BTBD6, LINC00294, LRFN3, LOC728975, SFN, ZNF707, PLEKHF1, ZSWIM9, FLII, CAB39, TRIO, LDHC,
AATF, COL17A1, PSMD2, DLG1-AS1, PPP4R4, CHORDC1, CIZ1, STAG3, PTRH1, SIVA1, ACTRT3, LOC100288181, PARP12, TLL2, SNORD67, PSMC1, DUOX1, PHLDB3, PALS1, DUSP14, CCDC85C, L3MBTL1, DMKN, GRIN2C, ARFGAP2,
ZFP64, TEX261, CDCA4, LOC100289580, EXT2, TRAF3, C1orf74, CCDC142, ANAPC15, RAB3IL1, LINC01278, CEP72, PROSER2-AS1, NEURL1, RIPOR1, RASGRF1, OSR2, LOC100130331, ZDHHC7, FCF1, ZNF70, ACD, WDR70, S100A2, APMAP,
IGF2BP2, SLC7A6, MYO1B, JARID2, LOC284023, LCAT, ZFR2, NAPRT, GPR156, APLN, TPRA1, CARD10, SCARNA13, CATSPERZ, MROH6, LOC399900, SERPINE1, CEP126, RASAL2-AS1, VPS9D1, LOC100506321, YIF1B, TRIM17, NOSIP, JAG2,
RTRAF, ASPSCR1, CAPN1, HSPA1A, TFAP2A, PROM2, ABCF3, FZD2, TNFAIP1, COL27A1, LOC100287837, LYPD3, ICE1, KLHL35, PIEZO1, ADISSP, MNAT1, TPD52L2, ANKRD13A, SIX4, KLC3, C19orf33, CCDC9B, MAP4K5, PPP1R14B,
PANX1, PPP1R13L, MIF, MIF-AS1, STON2, BRD9, KIF1C, STPG1, CLTB, LRTOMT, NCOA4, RBM42, PSMF1, PPP4R1L, ABHD8, FJX1, ATXN3, UPP1, ARTN, MIEF2, USF2, ZSCAN12P1, GPR176, DYNC1H1, TMX1,
FTSJ1, TRIM44, COA8, GADD45A, LOC729737, LOC100132356, ZDHHC8, ZBTB35, GPN2, MT2A, IL12RB2, C11orf68, ABITRAM, EGFR, ARHGAP42, WWC1, PPP1R18, CIBAR1, STK3, PLCB3, CLTRN, PYGL, TENT4A, UCHL3, NPC2,
YDJC, MARVELD3, SNORA40, PLEKHG3, MOB3B, SMURF2, POMT2, PPP2R5E, CFAP251, TSLIG3C, CINP, SYCP2, SIPA1L1, PNKP, NFKBIB, BANF1, TRIM16, NELFE, HSPA1B, ZNF252P-AS1, MTHFSD, UQCC3, SACK1D, MEIOC, KDM1B,
MARK3, RCE1, CAMK2N2, KLF7, ZFYVE26, EXOC3, PROSER3, SMYD2, ATP6V1D, MIR4709, PKP3, SSC4D, ACTR10, SART1, F3, CCDC80, PALM2AKAP2, LTBP2, MED10, MAP6D1, PRKAA1, SIRPB2, GPRIN1, CFAP58, HSP90AA1,
RYR1, KAT5, CCDC85B, PAK1IP1, ABCD4, KIAA1549L, FHIP1A, TMED10P1, FTH1P3, TRIM39, BRF1, NNAT, MED22, CYP27B1, GLT8D2, RING1, CD274, ADAMTSL5, ANXA2P2, DRAP1, KLC1, TES, RNF144B, SAMD15, LOC100132287,
MAK, KIFC3, TK1, MNMIP1, TNFAIP3, NCF2, CTNNBL1, DDX27, C6orf132, AOX1, CARD6, TXNL4B, CASTOR3P, DNAJC21, MICA, SNORA25, LIMA1, LAMC2, SP2, SPOUT1, YY1, CDKN3, RGP1, DLGAP5, SH2D3A,
BLCAP, CYTOR, OVOL3, UHRF1, PROX2, NSD1, ATL3, HERC2, KLC2, VPS37C, RNASEH2C, LANCL2, UCKL1-AS1, CENPT, SNORD5, MYH16, AHCY, SNORD23, MRPL14, CCT6A, PPM1J, PACS1, ANKRD13B, MYH9, MIR1304,
FAM161B, SPEF1, LOC727896, ETNK2, ALS2CL, ALDH4A1, IPO5P1, ZNF165, EIF5, BOK, AHSA1, MBOAT7, TAB3, PLEC, ARHGEF17, EXOC6B, LETM2, PXN-AS1, TMEM67, DHX38, SPIN1, MYO19, RPEL1, DLG1, SOWAHC,
CCDC71L, CCDC86, SAMD4B, SLC30A3, BOP1, CCDC97, VAC14, PTPN21, DCTN1-AS1, RABGEF1, OXTR, MTHFD1, ZNF114, NIPAL3, NUMB, PREB, PSMC6, PRKCI, KPTN, TUFT1, SLC31A2, GPATCH2L, SPEG, HSF2BP, IKBKE,
FOXP3, PAX8, ZFAT, LOC100288778, SRF, MICALL1, VAPB, USP43, ANKRD42, MIR4695, ELF4, MROH1, NAA30, TTC7A, FADS3, C22orf23, SNORD74, GIPC1, PICALM, SLC41A1, SMS, LAMA3, MGA, RIOX1, L2HGDH,
ATF6B, TFE3, GNA15, C3orf52, SPAG1, POP4, CEP78, ATG13, SNORA1, NUP153, SOX7, RELT, MRPS17, PDE2A, TCF7L1, OPHN1, CDK10, PRDM11, PAWR, CD83, MIR4690, ISCA2, SLC12A4, EIF2B2, FAT2,
SLC35G1, CAVIN1, GPR135, E2F4, LUZP1, HIC1, AMOTL2, CWC15, COTL1, MPP3, PLK2, RFLNB, SURF2, PABPC1, EED, DNAPTP3, ARHGAP10, PEX26, TEAD3, ACP7, EDARADD, SNORD62B, CPSF1, PAIP1, DNAJC25-GNG10,
MED17, ZNF827, HIKESHI, DNAAF10, BDNF-AS, SLC9A7, ARHGDIA, SLC22A20P, ASXL1, PLEK2, SLC7A5, ABTB2, FTH1, ERO1A, NCOA6, FHDC1, SLC4A3, NEXN-AS1, GMEB2, MN1, DAPK3, KMT2B, DVL3, TPMT, CHRNB1,
TBC1D2, RIN3, NUMA1, SHARPIN, ZNF674, GPC2, WASHC2A, CCHCR1, SKIC2, CBX1, CERCAM, ADCK5, EHD1, SRRT, AFAP1L1, SACK1G, C4orf36, SLC16A8, NKPD1, SNAPC1, GSDME, ZNF473, DCTN1, CEP128, FSTL3,
MAX, SLC7A6OS, INPP5F, ITCH, MB21D2, HM13, KCNJ14, MEAK7, DERL3, PTPRB, CCDC127, CCDC120, TRIM39-RPP21, MTBP, TJP2, EIF5A2, CDH3, PLS3, TM4SF19, POLD1, BICRA, COL7A1, SNORA32, SNORA18, MSMP,
UQCRFS1, CSRP2, ZDHHC18, CHKB-DT, RBL1, EEF1D, MEA1, ATG2B, ADAMTS6, SNORA23, TRAF6, MIR937, FGF11, IQCJ-SCHIP1, DEF8, M1AP

Low expression (752):
ZNF211 FBXO16 MIR3198-2 USP12 CBX5 ZNF417 NSMAF NME4 VPS36 ZNF708 ZNF585A LYPLAL1 TMEM116 TTC13 CFAP68 MANBA FKTN WNT10B ODAD4 LOC728613 DYRK4 ZNF772 TMEM175 ZNF134 ZNF773
TRAPPC2B TMEM192 GAMT SLC30A9 SH3BGR ZNF419 SETMAR SEPSECS CPPED1 MEF2A ARHGEF9 HDAC4 SCRN3 CCDC74A LOC401052 LYSMD1 TMEM106B SRD5A3 FAM171B ZNF624 CMTM8 CARF LOC338667 BABAM2 LYRM9
TAF7 ADM2 TANK ZNF585B KRCC1 PCNP MBD5 ZNF547 MAN2A2 SFT2D3 SVIP LINC00339 USO1 GALNT1 ABCB10 TSPAN12 COX18 SH3BGRL TMEM128 LRFN1 ACP5 MTRES1 CPT2 CLYBL TRMT10C
CRBN KCTD21 FAM234A LOC100507217 ZNF25 CUEDC2 ZC3H7A OMA1 DHRS12 GGT7 IDE ANKRD6 SEC31A PCYOX1L NDUFS2 SCAF11 STAG2 PDE6D ZNF726 GTF2H5 RASSF2 NUDT6 H6PD PHF10 GRAMD4
ZCWPW2 UROS UBE2K OCIAD1 C18orf32 RGS5 ATP6AP1L FLOT2 ZNF862 A1BG-AS1 NSMCE1 ADAP2 ASB8 NKAIN1 CBLN3 RHOU VPS41 FBXO15 TFB1M ZNF627 HAGH ZBTB20 GULP1 DEMA1 RRAGD
ZFP14 SCCPDH TTC3 SDHAF4 ZNF174 PPHLN1 GFOD3P SENP8 C6orf120 CCDC192 CNST TIRAP LOC100507564 IREB2 PYM1 FBXL5 NUP50-DT ERI2 LOC81691 DRC10 RGS3 KIAA0825 PSKH1 TMCC1-DT DCPS
ATP6V0E2 DPY19L1P1 TNFRSF10C CEP20 LRP3 RIMKLA LOC100289495 ARRDC3 HMGCL TET1 SRP14-DT DECR2 TAPT1 ZNF497 DLAT LOC654342 FBXL17 CDKL3 KIF28P PKN1 GPLD1 NBEA DIAPH2 CADPS2 HNRNPU
FAM120B TRAPPC13 ASB7 ZNF480 RNF146 SLC60A1 ZNF213-AS1 KIAA0232 ETV1 CCDC92 ZNF396 NLRC4 TDRD3 MOB1B CPLX1 SDHC FGF2 SLC46A3 BCKDHA BTBD2 LYRM1 POLR2B SEMA4G SEPTIN1 SYBU
ABCD1 NDUFAB1 ZNF248 KANSL2 SEC16B TMEM219 ALG10B ATP2A3 AASDH DCUN1D4 ZNF138 ZNF669 RESF1 MISO1 VPS26C SLC24A1 LTAP1 HSD17B11 ZYG11B AMN1 MRPL41 ELAPOR2 ZNF493 ZNF721 GSEC
GGPS1 MPG ZNF519 BBIP1 RPGRIP1 AMOT VPS33B PIGG KCTD21-AS1 SLC30A5 ZNF738 DUSP19 ARB2A LINC00641 BCKDHB YTHDF2 OSTC IDH2 ZNF76 NICN1 MYADM EEF1AKMT1 HPCAL1 ACADM ATP5F1C
DNAJA3 PAQR8 EXD3 SF3B1 TP73 GNG7 AASDHPPT PI4K2B SDCCAG8 LOC100507501 ITGA9 GXYLT1 SLC49A3 PCDHB13 FBXO36 LOC100506518 ZNF24 TM2D3 SEPHS2 TXNDC11 ELAC1 C2orf72 AVL9 SMIM14 LRRC23
RFT1 CCDC191 FGD5-AS1 PIH1D2 PPA2 LOC100289097 FBH1 ST3GAL3 STIM2 LINC00662 NSF COX20 RNF170 MACIR AHCTF1 CD14 COQ7 PDE4D PLCB4 USP20 ACBD7 SACM1L AP1AR SERPINI1 CLN3
CYP1A1 AP3S2 MAML3 THNSL1 TRAF5 ATP6V0A2 CLCC1 CD99L2 GSTM1 MSRB2 COA5 JAGN1 LOC100507557 RGL3 STAU2 PIGZ TSHZ1 SHF RAB11A INTS12 CPSF3 PSMG3-AS1 ZNF85 GSTM3 OLMALINC
ARHGAP31 ZFAND6 LRRC37A3 CIRSR PRPF40B BLOC1S4 ZNF880 BACE1-AS TMED4 CBX3P2 ZNF550 ZNF561-AS1 KLHL3 PRKAG1 ZNF117 CD4 NT5C3A SAP18 SEC24B NIPSNAP1 OSGEPL1 ACSM3 SPATA17 BCO2 DZIP3
KLRG1 CRYZL1 ALDH5A1 DDX23 COG7 TRNT1 DAP3 NDUFS1 MYL5 TBCK B3GNT7 C1S NKAPD1 RHNO1 CCPG1 CISD2 ZNF764 DHRS4-AS1 CNOT6L GARRE1 THBS2 DICER1-AS1 CCDC152 CRIPAK VPS11
LOC100507291 ZNF93 MERTK TRAM2-AS1 TEX264 SYNE3 CDON UTP14C LINC00938 MAPKAPK5 LOC283887 ZKSCAN2 SHPRH METTL9 MPPE1 ADGRA3 NT5C1B-RDH14 HSPA9 FDX1 OPRL1 ZSCAN30 GDF9 GRSF1 DNAAF4-CCPG1 SNAI3-AS1
ME2 ACAA2 LRRCC1 RDH14 SYNGR1 HOMEZ CGGBP1 ARRDC3-AS1 LINC00663 TMEM129 DNAL4 ST6GALNAC4 TBC1D16 ADSS2 THAP2 CDK19 LOC100130691 SLC2A13 STX12 CACNA1H VWA8 POR ZNF672 ADAMTS7 ETFBKMT
SSBP2 PARPBP SDAD1 ZNF18 ZNF32 MATR3 CIB2 SMYD3 HSD17B14 TSNAX-DISC1 ZNF14 ROBO1 HINT3 N4BP2L2 SEPTIN3 ARCN1 PRORSD1P SELENOS NUDT12 RIOK2 SLC18A2 LAMTOR3 PLCH1 USP50 LOC554206
HECW2 DRC8 IQGAP2 N4BP2L1 LCORL ARHGEF12 C2orf76 DNAJC12 ZNF586 LNX1 DYNLT2B RNF103 ZNF774 TFB2M GOLM2 TNFSF12-TNFSF13 CERK RPS15A LOC100506354 CHSY1 ARPIN-AP3S2 SLC17A5 KLHL27 ASB13 TMEM218
ZNF425 PARS2 KICS2 YY1AP1 TRAPPC4 FAM47E MRPL42 SAXO4 LDLRAD4 SLC9B1 PIERCE2 TBCA NMNAT1 A1BG DNAJC27-AS1 RSL1D1 RGS11 UBE2D4 TMEM59L ZNF200 PAFAH2 SDHAP3 ACAD10 POGZ ACADSB
ZNF608 SNTB1 HSDL1 SCAF8 SPARCL1 UBL7 MIR573 GALM CDNF BACE1 C21orf91-OT1 H19 PDE3B DHRS7B CP CYSTM1 DISP1 IFT70B YAF2 PTGR3 GDF15 UQCC4 TRAPPC9 GNE EAF1
NFU1 COPB1 XXYLT1 TTC39A CRYL1 TPT1 COPZ1 STAC3 GSTA4 DRAM2 ZNF833P ZUP1 PLAAT4 ALDH8A1 CMYA5 LINC00324 ZNF304 MACO1 MPZ SELENOM TOMM70 RNF4 P3H3 METAP1D SMARCA1
SNURF ZNRF2 LSM5 IBTK CMC1 IDNK ALG9 LOC286367 CTSO EFCAB12 INO80C APOE C7orf25 SNRPN LARP4B NUCB2 FRY SSBP3 WIPF1 NSG1 ZRANB3 HVCN1 CCDC13 ATP8B2 MMAA
MFAP3 SLBP ETNK1 SDE2 IDI2 ALG5 LAMTOR5 GRAMD1A EMILIN2 NMD3 SNX4 CYBRD1 ID2 ARL8B CYP4V2 AGPAT3 ZNF605 SLC7A7 PKIB HPS3 LINC00467 METTL21A ZNF275 KLHDC8B ST3GAL5
MAPKAPK5-AS1 EDEM1 LDAH PPIP5K2 GGT1 MPC1 MAP2K6 C2CD2L ANAPC4 HNRNPLL TMEM50B CLHC1 DMXL1 SLC4A9 DCP1A KLHDC1 DHRS4 VPS26B ANKRD44 ITGA7 EEF1A2 WDR88 IL10RB ZMYND11 PRDX2
TMEM33 TIMM8B GSR TSNAX TRAFD1 PWWP2A CD27-AS1 KCTD18 SC5D ZNF100 MBTPS2 DPYSL3 ID2-AS1 HMG20A LOC100129033 PYCR2 CLIC2 LINC01144 DKFZP586I1420 STRADB TTC12 MRFAP1L1 RBMX IFT38 LBH
ERCC4 PCMTD2 FH SLU7 CCM2 C5 FLVCR1 GPALPP1 STXBP5L CYP27A1 CCSAP SMO ALDH9A1 PDIK1L C11orf65 ZC3H6 MYRF DHX15 PCBD2 LOC642236 COX15 MTIF3 KBTBD3 SMARCAL1 KAT8
E2F5 ATP5F1A DNAJB9 SCD ZNF837 POLR1D CNOT8 TADA3 ZNF814 SNX13 CCNB1IP1 FBXL9P NRSN2-AS1 MIR4712 MED28 CERS2 C10orf143 TMBIM4 DCK GRIP2 CATSPERE NDUFB10 PNMA2 XPNPEP3 BABAM2-AS1
TTC3P1 SMPDL3B ARL6IP1 PALB2 CALML4 USP7 FRMD3 JAKMIP3 PIK3AP1 POLR3E UBA7 IFT27 HAUS3 LOC100506679 LOC729088 LOC653739 SLC5A2 RND1 ERV3-1 ITM2B PTP4A3 THUMPD1 ADGRV1 SSR4P1 ZNF709
CTBS TAB2 SIL1 DGUOK KCNAB1 ZSCAN2 HDHD2 RPAP3 G3BP2 PRDX3 ZNF506 LOC100288842 ARID2 SESTD1 POLN SUCLG2 SMIM45 TMEM186 KLHL15 NGDN RHBDD1 C1QL4 RBM26-AS1 PMCH LRRC41
UBE2V2 ZNF487

Set: CA SKI
A immortal human uterine cervix-derived cell line cell that has the characteristics: Human cell line derived from uterine cervical epidermoid carcinoma. TKG0366(Deposited from Tohoku Univ.). (Cell Line Ontology, CLO_0050930)
